Drug targets in DrugBank (Homo sapiens), drug, status and target genes

Apatorsen (status not stated): HSPB1
DiaPep 277 (status not stated): HSPD1
Polyethylene glycol 400 (approved): HTATIP2, ENPP1
2,5-Dimethoxyamphetamine (experimental, illicit): HTR1A, HTR2A, HTR1D
4-Bromo-2,5-dimethoxyamphetamine (experimental, illicit): HTR1A, HTR2A, HTR1D
Alprenolol (experimental, withdrawn): HTR1A, ADRB3, ADRB1, ADRB2
Alverine (approved): HTR1A
Befiradol (status not stated): HTR1A
Bifeprunox (status not stated): HTR1A, DRD2
Bopindolol (experimental): HTR1A, ADRB3, HTR1B, ADRB1, ADRB2
DU125530 (status not stated): HTR1A
Eletriptan (approved): HTR1A, HTR1B, HTR1F, HTR1D
F-15599 (status not stated): HTR1A
Flibanserin (approved): HTR1A, HTR2A, DRD4
Gepirone (approved): HTR1A
LI-301 (status not stated): HTR1A, OPRM1
Lecozotan (status not stated): HTR1A
Lesopitron (status not stated): HTR1A
MN-305 (status not stated): HTR1A
Molindone (approved): HTR1A, DRD2, HTR2A, CHRM1
Naluzotan (status not stated): HTR1A
Naratriptan (approved): HTR1A, HTR1B, HTR1F, HTR1D
OPC-14523 (status not stated): HTR1A, SLC6A4, SIGMAR1
Penbutolol (approved): HTR1A, HTR1B, ADRB1, ADRB2
Piclozotan (status not stated): HTR1A
Pindolol (approved): HTR1A, ADRB3, HTR1B, ADRB1, ADRB2
Pipotiazine (approved): HTR1A, DRD2, HTR2A, DRD1
Propranolol (approved): HTR1A, ADRB3, HTR1B, ADRB1, ADRB2
Repinotan (status not stated): HTR1A
Rizatriptan (approved): HTR1A, HTR7, HTR1B, HTR1F, HTR1E, HTR1D
Robalzotan (status not stated): HTR1A
SEP-363856 (status not stated): HTR1A, TAAR1
Sumatriptan (approved): HTR1A, HTR1B, HTR1F, HTR1D
Tertatolol (experimental): HTR1A
Tetrahydrocannabivarin (status not stated): HTR1A, TRPA1, CNR2, CNR1, GPR55, TRPV2, TRPV3, TRPM8
Urapidil (status not stated): HTR1A
Vilazodone (approved): HTR1A, SLC6A4
Xaliproden (status not stated): HTR1A
Almotriptan (approved): HTR1B, HTR1D
Frovatriptan (approved): HTR1B, HTR1D
